# antimicrobial peptide biosynthetic process

Organism: Mus musculus
Source: Gene Ontology annotations
Aspect: biological process
Evidence codes: IMP mutant phenotype

The chemical reactions and pathways resulting in the formation of an antimicrobial peptide. Such peptides may have protective properties against bacteria, fungi, viruses, or protozoa.

Genes annotated directly (1):
- Fam3d (FAM3 metabolism regulating signaling molecule D): acts upstream of or within, IMP PMID:33219235

Further genes annotated to more specific terms (6):
Klk7 Elane Lgals4 Lgals6 Mmp7 Klk5

Identifier: GO:0002777
Parent terms: is a peptide biosynthetic process; part of antimicrobial peptide production
Child terms with annotated genes: antibacterial peptide biosynthetic process (6)
